Gene list: Endolysosome membrane
Species: Homo sapiens
Database: Enrichr library Jensen COMPARTMENTS
Set type: proteins located in a subcellular compartment
Resource: http://compartments.jensenlab.org/

Genes (12):
- AP2A1 (adaptor related protein complex 2 subunit alpha 1)
- AP2A2 (adaptor related protein complex 2 subunit alpha 2)
- AP2B1 (adaptor related protein complex 2 subunit beta 1)
- AP2M1 (adaptor related protein complex 2 subunit mu 1)
- AP2S1 (adaptor related protein complex 2 subunit sigma 1)
- C3W5P5
- CLEC16A (C-type lectin domain containing 16A)
- CLTA (clathrin light chain A)
- CLTC (clathrin heavy chain)
- TLR3 (toll like receptor 3)
- TLR8 (toll like receptor 8)
- TLR9 (toll like receptor 9)
